Organism: Mus musculus
Source: miEAA, GO Annotations indirect mature

microRNAs (1):
mmu-miR-376b-3p

microRNA set: keratinocyte activation (GO:0032980)
